GO term: tRNA (uracil(54)-C5)-methyltransferase activity, S-adenosyl methionine-dependent
Species: Schizosaccharomyces pombe
Database: Gene Ontology annotations
Description: Catalysis of the reaction: S-adenosyl-L-methionine + uridine54 in tRNA = 5-methyluridine54 in tRNA + H+ + S-adenosyl-L-homocysteine.
Identifier: GO:0030697
Synonyms: S-adenosyl methionine-dependent tRNA (m5U54) methyltransferase activity; S-adenosylmethionine-dependent tRNA (m5U54) methyltransferase activity; tRNA (uracil(54)-C(5))-methyltransferase activity, S-adenosyl methionine-dependent
Parent terms: is a S-adenosylmethionine-dependent methyltransferase activity; is a tRNA (uridine) methyltransferase activity
Aspect: molecular function
Evidence codes: IEA electronic annotation; ISS sequence or structural similarity

Genes annotated directly (1):
- trm2 (tRNA (uracil(54)-C(5))-methyltransferase): enables, IEA; ISS
